Set1 (SET domain containing 1)
Drosophila melanogaster, TransmiR v3, ChIP-seq

Level 1: binding at a predicted promoter (54):
- dme-bantam
- dme-mir-1003
- dme-mir-1012
- dme-mir-1015
- dme-mir-1016
- dme-mir-10404
- dme-mir-13b-2
- dme-mir-14
- dme-mir-190
- dme-mir-2281
- dme-mir-2282
- dme-mir-2489
- dme-mir-2493
- dme-mir-2497
- dme-mir-277
- dme-mir-278
- dme-mir-282
- dme-mir-284
- dme-mir-306
- dme-mir-308
- dme-mir-315
- dme-mir-33
- dme-mir-34
- dme-mir-3641
- dme-mir-3643
- dme-mir-3645
- dme-mir-4941
- dme-mir-4943
- dme-mir-4944
- dme-mir-4949
- dme-mir-4951
- dme-mir-4954
- dme-mir-4955
- dme-mir-4960
- dme-mir-4961
- dme-mir-4962
- dme-mir-4969
- dme-mir-4975
- dme-mir-4977
- dme-mir-4978
- dme-mir-4981
- dme-mir-4985
- dme-mir-79
- dme-mir-9371
- dme-mir-9374
- dme-mir-9375
- dme-mir-9378
- dme-mir-9379
- dme-mir-965
- dme-mir-967
- dme-mir-986
- dme-mir-999
- dme-mir-9b
- dme-mir-9c
